20145155-TableS2
Homo sapiens, Harmonizome dataset GeneSigDB Published Gene Signatures

Study: PMID:20145155
Link: http://genesigdb.org/genesigdb/signaturedetail.jsp?signatureId=20145155-TableS2
Set type: PubMedID
Association: gene-PubMedID associations by PubMedID of publication reporting gene signature
Measurement: association by data aggregation

Genes (23):
ARC, ASCL1, BCAN, COL1A2, CSPG5, CYP1B1, DLL3, ELAVL4, GRIA2, KCNQ2, LOX, LRRK1, MARK1, MIR9-1HG, PDLIM4, PERP, PHLDA2, PLAUR, SEZ6L, SLCO3A1, SOX11, SYT17, TGFBI
